BC-3
Homo sapiens, Harmonizome dataset COSMIC Cell Line Gene CNV Profiles

Set type: cell line
Association: gene-cell line associations by copy number variation of gene across cell lines
Measurement: copy number variation by microarray

High copy number (3):
CORO1C SELPLG TMEM119

Low copy number (1):
- GRID2 (glutamate ionotropic receptor delta type subunit 2)
